Organism: Homo sapiens
Source: Enrichr library Orphanet Augmented 2021
Set type: genes associated with a disease
Resource: http://www.orphadata.org/

Genes (101):
ALG3, NR2C2AP, PUSL1, NTMT1, CIAO2B, MRPL12, WDR18, TIMM10, SIRT6, MRPL4, MRPL53, EXOSC4, MRPL21, SURF2, RCE1, OXLD1, NUBP2, EMC9, THAP7, MRPL38, PQBP1, FASTKD4, ZNF593, MRPS34, MPV17L2,
TMEM147, ELOF1, MRPL52, LAGE3, TUFM, SIVA1, POP7, MCRS1, APRT, NTHL1, ZNF511, MLST8, RPUSD1, SDF2L1, MYG1, ADRM1, RPP25L, YDJC, SNRPA, EMC6, TMEM208, MRPS24, MRPL28, NHP2, KPTN,
STRA13, SSNA1, CLPP, EXOSC5, MRPL55, DCTPP1, TIMM17B, PAM16, CDPF1, FAM174C, CHCHD5, SLX9, TRMT1, HSD17B10, RPP21, DPM3, NOC4L, SNRNP25, BCL2L12, MRPS12, THOC6, DPH2, METTL26, MTFP1, UQCC3,
IMP4, AURKAIP1, ZNRD2, CYC1, LSM7, MRPL2, MRPS2, ANAPC11, BOLA2B, TIMM13, TMEM161A, NSUN5, UQCC4, TARBP2, GEMIN7, DDX39A, NOP16, NDUFB11, C19orf53, NDUFA11, NAA10, NDUFS8, RRP9, IFRD2, PAXX,
CTU2

Set: Autosomal recessive spondylometaphyseal dysplasia, Megarbane type ORPHA:401979
